cellular response to glucose starvation
Homo sapiens, Harmonizome dataset GO Biological Process Annotations 2015

Any process that results in a change in state or activity of a cell (in terms of movement, secretion, enzyme production, gene expression, etc.) as a result of deprivation of glucose. (Gene Ontology, GO_0042149)

Link: http://amigo.geneontology.org/amigo/term/GO:0042149
Set type: biological process

Genes (27):
NUAK1 PMAIP1 IFI16 ATG14 BECN1 CPEB4 TP53 PRKAA2 BHLHA15 ATF4 XBP1 ASNS SLC2A1 MYBBP1A TBL2 NUAK2 EIF2AK3 HIGD1A RRP8 PIK3C3 BCL2 UPP1 PIK3R4 PICK1 HSPA5
GCK PRKAA1
